# Decreased Neuron Number MP:0008948

Organism: Mus musculus
Source: Enrichr library MGI Mammalian Phenotype Level 4 2024
Set type: genes associated with a phenotype
Resource: http://www.informatics.jax.org/

Genes (58):
- Ebf2 (early B cell factor 2)
- Kmt2d (lysine (K)-specific methyltransferase 2D)
- Cttnbp2 (cortactin binding protein 2)
- Ncoa6 (nuclear receptor coactivator 6)
- Prdm12 (PR domain containing 12)
- Klk6 (kallikrein related-peptidase 6)
- Zic2 (zinc finger protein of the cerebellum 2)
- Zdhhc17 (zinc finger, DHHC domain containing 17)
- Prkab1 (protein kinase, AMP-activated, beta 1 non-catalytic subunit)
- Arx (aristaless related homeobox)
- Cpap (centrosome assembly and centriole elongation protein)
- Efhd1 (EF hand domain containing 1)
- Ptpn6 (protein tyrosine phosphatase, non-receptor type 6)
- Cacna2d2 (calcium channel, voltage-dependent, alpha 2/delta subunit 2)
- Sox10 (SRY (sex determining region Y)-box 10)
- Vegfa (vascular endothelial growth factor A)
- Mecp2 (methyl CpG binding protein 2)
- Six6 (sine oculis-related homeobox 6)
- Git1 (GIT ArfGAP 1)
- Insm1 (insulinoma-associated 1)
- Dmrta2 (doublesex and mab-3 related transcription factor like family A2)
- Trp73 (transformation related protein 73)
- Chd7 (chromodomain helicase DNA binding protein 7)
- Wdr11 (WD repeat domain 11)
- Xpo4 (exportin 4)
- Magoh (mago homolog, exon junction complex core component)
- Gdf15 (growth differentiation factor 15)
- Hivep2 (human immunodeficiency virus type I enhancer binding protein 2)
- Ncald (neurocalcin delta)
- Fev (FEV transcription factor, ETS family member)
- Hgs (HGF-regulated tyrosine kinase substrate)
- Zbtb18 (zinc finger and BTB domain containing 18)
- Kif1b (kinesin family member 1B)
- Olfm1 (olfactomedin 1)
- Supt16 (SPT16, facilitates chromatin remodeling subunit)
- Ranbp1 (RAN binding protein 1)
- Marveld1 (MARVEL (membrane-associating) domain containing 1)
- Lhx6 (LIM homeobox protein 6)
- Slc19a3 (solute carrier family 19, member 3)
- Esr2 (estrogen receptor 2 (beta))
- Zdhhc13 (zinc finger, DHHC domain containing 13)
- Ntf3 (neurotrophin 3)
- Islr2 (immunoglobulin superfamily containing leucine-rich repeat 2)
- Prnp (prion protein)
- Arid1b (AT-rich interaction domain 1B)
- Pura (purine rich element binding protein A)
- Ccdc88a (coiled coil domain containing 88A)
- Srrm4 (serine/arginine repetitive matrix 4)
- Wls (wntless WNT ligand secretion mediator)
- Eif4h (eukaryotic translation initiation factor 4H)
- Dnmt1 (DNA methyltransferase 1)
- Phf21b (PHD finger protein 21B)
- Mir592 (microRNA 592)
- Glra1 (glycine receptor, alpha 1 subunit)
- Clp1 (CLP1, cleavage and polyadenylation factor I subunit)
- Pcdh9 (protocadherin 9)
- Lbx1 (ladybird homeobox 1)
- Llgl1 (LLGL1 scribble cell polarity complex component)
